GO term: positive regulation of interleukin-15 production
Species: Bos taurus
Database: Gene Ontology annotations
Description: Any process that activates or increases the frequency, rate, or extent of interleukin-15 production.
Identifier: GO:0032738
Synonyms: positive regulation of IL-15 production; up regulation of interleukin-15 production; up-regulation of interleukin-15 production; upregulation of interleukin-15 production
Parent terms: is a positive regulation of cytokine production; is a regulation of interleukin-15 production
Regulates: positively regulates interleukin-15 production
Aspect: biological process
Evidence codes: IEA electronic annotation

Genes annotated directly (1):
- TIRAP (TIR domain containing adaptor protein): involved in, IEA
